GO term: protein binding (part 1 of 22)
Species: Mus musculus
Database: Gene Ontology annotations
Description: Binding to a protein.
Identifier: GO:0005515
Synonyms: protein amino acid binding
Parent terms: is a binding
Child terms with annotated genes: SNARE binding (113); opsonin binding (22); complement binding (26); farnesylated protein binding (1); G-protein alpha-subunit binding (43); fibronectin binding (40); p53 binding (76); opsin binding (5); dystroglycan binding (14); signaling receptor binding (1476); calmodulin binding (125); lamin binding (18); profilin binding (12); beta-catenin binding (115); cytoskeletal protein binding (1001); transcription factor binding (654); Wnt-protein binding (30); growth factor binding (144); enzyme binding (2388); protein domain specific binding (804); cytokine binding (146); clathrin binding (51); cyclin binding (35); hemoglobin binding (10); GTP-dependent protein binding (27); beta-2-microglobulin binding (26); kininogen binding (4); heat shock protein binding (155); translation initiation factor binding (38); G-protein beta-subunit binding (26); G-protein gamma-subunit binding (3); haptoglobin binding (4); ubiquitin-like protein binding (115); copper-dependent protein binding (3); GTPase activating protein binding (21); apolipoprotein binding (18); very-low-density lipoprotein particle binding (5); inhibin binding (5); nodal binding (5); co-receptor binding (12); histone binding (163); identical protein binding (2563); X11-like protein binding (1); ATP-dependent protein binding (12); laminin binding (32); proteoglycan binding (53); angiostatin binding (4); phosphatidylinositol 3-kinase binding (43); insulin binding (5); insulin receptor substrate binding (15); transmembrane transporter binding (179); S100 protein binding (14); bone sialoprotein binding (1); alpha-catenin binding (12); gamma-catenin binding (14); dynein light chain binding (12); dynein heavy chain binding (15); dynein intermediate chain binding (40); TRAIL binding (3); SMAD binding (87)
Aspect: molecular function
Further genes annotated only to more specific terms: 3836
Evidence codes: IDA direct assay; IGI genetic interaction; IMP mutant phenotype; IPI physical interaction; ISS sequence or structural similarity

Genes annotated directly (5719):
- 1700012B07Rik: enables, IPI with Ccdc159 PMID:38236177
- 1700013H16Rik: enables, IPI with Syce2 (has input Syce2) PMID:23810942; IPI with Kat5 (has input Kat5) PMID:23810942
- 1700020L24Rik: enables, IPI with Jup PMID:42276287
- 1700028K03Rik (RIKEN cDNA 1700028K03 gene): enables, IPI with Shoc1 PMID:30746471; IPI with Syce3 PMID:30949703; IPI with Sycp1 PMID:30949703
- 2510002D24Rik: enables, IPI with Ncam1 PMID:35771867; IPI with Cct8 PMID:35771867; IPI with Ranbp2 PMID:35771867; IPI with UniProtKB:Q9NQC3 PMID:35771867
- 2610042L04Rik: enables, IPI with Mapt (has input Mapt) PMID:23986251
- 2700049A03Rik: enables, IPI with UniProtKB:O15078 PMID:24421332; IPI with UniProtKB:O43303 PMID:24421332; IPI with UniProtKB:P61006 PMID:24421332; IPI with UniProtKB:Q15154 PMID:24421332; 3 more
- 2810459M11Rik: enables, IPI with Bmyc (has input Bmyc) PMID:11591653
- 4930550C14Rik: enables, IPI with Mff PMID:30059978
- 9630013A20Rik: enables, IPI with Suz12 (has input Suz12) PMID:28041882
- a (nonagouti): enables, IPI with Atrn (has input Atrn) PMID:11137996
- A1cf: enables, IPI with Rbm47 (has input Rbm47) PMID:24916387
- A2m: enables, IPI with Lrp1 (has input Lrp1) PMID:17920016
- Aars1: enables, IPI with Rabl2 (occurs in testis; has input Rabl2) PMID:23055941; IPI with Ankrd16 PMID:29769718
- Aarsd1: enables, IPI with Irak1 PMID:15102471
- Aatf: enables, IPI with Pawr (has input Pawr) PMID:14627703; IPI with Maged1 (has input Maged1) PMID:17488777
- Aatk: enables, IPI with Src (occurs in brain; has input Src) PMID:18691334; IPI with UniProtKB:P12931 PMID:18691334
- Abca1 (ATP-binding cassette, sub-family A member 1): enables, IPI with Apoa1 (has input Apoa1) PMID:16204232; IPI with Abca12 (has input Abca12) PMID:23931754; IPI with Nr1h2 (has input Nr1h2) PMID:23931754; IPI with Sptlc1 (has input Sptlc1) PMID:8751592
- Abca12: enables, IPI with Abca1 (has input Abca1) PMID:23931754; IPI with Nr1h2 (has input Nr1h2) PMID:23931754
- Abca7: enables, IPI with UniProtKB:P02647 (occurs in cell surface) PMID:12917409
- Abcb10: enables, IPI with Slc25a37 PMID:19805291; IPI with Fech PMID:20427704; IPI with Snx3 (has input Snx3) PMID:23416069; IPI with UniProtKB:O75027, UniProtKB:P22830 PMID:30765471; 1 more
- Abcb7: enables, IPI with Fech, Abcb10 PMID:30765471
- Abcc2 (ATP-binding cassette, sub-family C member 2): enables, IPI with Ezr (has input Ezr) PMID:12068294; IPI with Rdx (has input Rdx) PMID:12068294; IPI with Gopc PMID:27834195; IPI with UniProtKB:Q9HD26 PMID:27834195
- Abcc4: enables, IPI with Snx27 (occurs in metanephros; has input Snx27) PMID:22411990; IPI with Snx27 (occurs in bone marrow; has input Snx27) PMID:22411990
- Abcc9: enables, IPI with Kcnj8 PMID:18001767; IPI with Kcnj11 PMID:18001767
- Abcd1: enables, IPI with UniProtKB:P33897 PMID:10551832; IPI with Abcd2 PMID:25043761
- Abcd2: enables, IPI with UniProtKB:P28288 PMID:10551832; IPI with Abcd1 PMID:25043761
- Abcd3: enables, IPI with Pex19 PMID:19010322
- Abcf2 (ATP-binding cassette, sub-family F member 2): enables, IPI with Ypel4 (has input Ypel4) PMID:34354145
- Abcf3: enables, IPI with Oas1b PMID:22623793
- Abcg5 (ATP binding cassette subfamily G member 5): enables, IPI with Abcg8 PMID:12208867
- Abcg8: enables, IPI with Abcg5 PMID:12208867
- Abhd15 (abhydrolase domain containing 15): enables, IPI with Pde3b PMID:29768196
- Abhd5 (abhydrolase domain containing 5): enables, IPI with Pnpla2 PMID:16679289; IPI with Plin1 PMID:16679289; IPI with Plin5 PMID:21148142; IPI with Plin1 (has input Plin1) PMID:34023333
- Abi1: enables, IPI with Sos2 PMID:11003655; IPI with Eps8 PMID:15558031; IPI with Wasf2 PMID:18044991; IPI with Diaph3 PMID:18044991; 5 more
- Abi3: enables, IPI with Baiap2 PMID:18480067
- Abl1 (Abl proto-oncogene 1, non-receptor tyrosine kinase): enables, IPI with Dok3 (has input Dok3) PMID:10567556; IPI with UniProtKB:P70602 PMID:11163214; IPI with Pstpip1 PMID:11163214; IPI with UniProtKB:P28693 PMID:11494128; 10 more
- Abl2: enables, IPI with Cttn (has input Cttn) PMID:19414610; IPI with Itgb1 (has input Itgb1) PMID:22357865
- Ablim1 (actin-binding LIM protein 1): enables, IPI with Dlg4 (occurs in postsynaptic density) PMID:19455133; IPI with Dlg4 (occurs in postsynaptic density) PMID:28671696
- Abraxas2: enables, IPI with Atf5 (has input Atf5) PMID:22974638; IPI with Ubc (has input Ubc) PMID:22974638; IPI with Jund (has input Jund) PMID:22974638; IPI with Brcc3 (has input Brcc3) PMID:22974638; 1 more
- Abtb3: enables, IPI with Atxn1l (has input Atxn1l) PMID:37261953; IPI with Atxn1 (has input Atxn1) PMID:37261953; IPI with Dlg4 (has input Dlg4) PMID:37261953
- Acaca: enables, IPI with Mid1ip1 PMID:20457939
- Acan: enables, IPI with Fbln1 (has input Fbln1) PMID:16061471; IPI with UniProtKB:B5DFF0 PMID:9368062
- Acap2: enables, IPI with Micall1 PMID:23572513
- Acd: enables, IPI with Pot1b (has input Pot1b) PMID:17053789; IPI with Pot1a (has input Pot1a) PMID:17053789; IPI with Stn1 PMID:19648609; IPI with Stn1 (occurs in nucleus) PMID:19648609; 2 more
- Ace (angiotensin I converting enzyme): enables, IPI with Rabl2 (occurs in testis; has input Rabl2) PMID:23055941
- Ace2 (angiotensin converting enzyme 2): enables, IPI with Slc6a19 PMID:19185582; IPI with UniProtKB:P0DTC2 PMID:34018203; IPI with UniProtKB:P0DTC2 PMID:34158856
- Ace3: enables, IPI with Izumo1 (has input Izumo1) PMID:20421979
- Ache (acetylcholinesterase): enables, IPI with Colq (has input Colq) PMID:20053883
- Ackr2: enables, IPI with Ccl3 (has input Ccl3) PMID:9139699
- Acly: enables, IPI with Mef2c PMID:15102471
- Acot9: enables, IPI with UniProtKB:P42566 PMID:10383425; IPI with Myo16 PMID:21946561; IPI with Nyap1 PMID:21946561; IPI with UniProtKB:Q8BM65 PMID:21946561; 1 more
- Acr: enables, IPI with Zp3 (has input Zp3) PMID:11739644; IPI with Zp2 (has input Zp2) PMID:11739644; IPI with Acrbp (has input Acrbp) PMID:23426433
- Acrbp: enables, IPI with UniProtKB:Q08279, UniProtKB:Q6UW60 PMID:11164898; IPI with Acr (has input Acr) PMID:23426433
- Acsl6 (acyl-CoA synthetase long-chain family member 6): enables, IPI with Phyh (has input Phyh) PMID:12767919
- Acss2: enables, IPI with UniProtKB:P45481 PMID:28562591
- Acta1: enables, IPI with Gipc1 (has input Gipc1) PMID:15975910
- Acta2: enables, IPI with Rabl2 (occurs in testis; has input Rabl2) PMID:23055941
- Actb: enables, IPI with Cdk5r2 (occurs in brain) PMID:10683146; IPI with UniProtKB:Q96A23 PMID:12522145; IPI with UniProtKB:Q99829 PMID:12522145; IPI with Trpm7 PMID:16407977; 7 more
- Actc1: enables, IPI with UniProtKB:O70468 PMID:22982234
- Actg1: enables, IPI with Kcnma1 (occurs in cytoskeleton; occurs in membrane) PMID:19423573
- Actl6a: enables, IPI with Phf10 PMID:17640523
- Actl6b: enables, IPI with Smarca4 (has input Smarca4) PMID:12368262; IPI with Smarca2 (has input Smarca2) PMID:12368262; IPI with Smarca2 (has input Smarca2) PMID:12437990
- Actl7a (actin-like 7a): enables, IPI with Ccin PMID:35793634; IPI with Cylc1 PMID:38573307; IPI with Ccin PMID:41169243
- Actn1: enables, IPI with UniProtKB:Q15078 PMID:12223541; IPI with UniProtKB:Q768S5 PMID:16043482; IPI with Alms1 (has input Alms1) PMID:22693585; IPI with Alms1 PMID:22693585; 1 more
- Actn2: enables, IPI with Ldb3 PMID:10391924; IPI with Grin2b PMID:10862698; IPI with Myoz2 (has input Myoz2) PMID:11114196; IPI with Myoz1 (has input Myoz1) PMID:11114196; 7 more
- Actn3: enables, IPI with Myoz2 (has input Myoz2) PMID:11114196; IPI with Alms1 (has input Alms1) PMID:22693585
- Actn4: enables, IPI with Nos2 (has input Nos2) PMID:12960352; IPI with Tjp1 PMID:16944923; IPI with Micall2 (occurs in cell-cell junction) PMID:18332111; IPI with Alms1 (has input Alms1) PMID:22693585; 5 more
- Actr10: enables, IPI with UniProtKB:P42025 PMID:12857853
- Actr2: enables, IPI with Spag6l (has input Spag6l) PMID:31146259
- Actr3: enables, IPI with Cttn (occurs in ruffle membrane; occurs in lamellipodium) PMID:11018051; IPI with Cttn (occurs in ruffle membrane; occurs in lamellipodium) PMID:11231575; IPI with Ehd2 (has input Ehd2) PMID:15247266; IPI with Wasl (has input Wasl) PMID:15247266
- Actrt1: enables, IPI with Ccin PMID:35793634
- Actrt2: enables, IPI with Ccin PMID:35793634
- Actrt3: enables, IPI with Pfn3 PMID:18692047; IPI with Pfn3 (occurs in nucleus; occurs in cytoplasm) PMID:18692047
- Acvr1: enables, IPI with Rasl11b (has input Rasl11b) PMID:15239668; IPI with UniProtKB:P22004 PMID:31800957
- Acvr1b: enables, IPI with UniProtKB:O95551 PMID:18039968
- Acvr2a: enables, IPI with UniProtKB:Q9D6K5-2 PMID:16648306; IPI with UniProtKB:Q9D6K5-4 PMID:16648306; IPI with Magi2 PMID:16648306; IPI with UniProtKB:P12643 PMID:16672363
- Acvr2b: enables, IPI with PR:Q9D6K5 (has input PR:Q9D6K5) PMID:11882656; IPI with UniProtKB:P36896 PMID:14966532; IPI with Rasl11b (has input Rasl11b) PMID:15239668; IPI with Gdf11 (has input Gdf11) PMID:16845371
- Acvrl1: enables, IPI with Tgfbr1 (has input Tgfbr1) PMID:14580334; IPI with Gdf2 PMID:20406889
- Acy3: enables, IPI with UniProtKB:P26664 PMID:23010594
- Adam10: enables, IPI with Dlg1 (has input Dlg1) PMID:17301176; IPI with Ap2a1, Ap2a2, Ap2m1, Ap2b1 PMID:23676497; IPI with Bace1 PMID:29325091
- Adam11: enables, IPI with Lgi4 (has input Lgi4) PMID:21068328; IPI with Cntnap2 PMID:25707359; IPI with Kcna1 PMID:26269648; IPI with Kcna2 PMID:26269648; 2 more
- Adam12: enables, IPI with UniProtKB:P35609 PMID:10788519
- Adam15: enables, IPI with UniProtKB:Q99962 PMID:10531379; IPI with UniProtKB:Q9Y5X1 PMID:10531379
- Adam17: enables, IPI with Notch1 (has input Notch1) PMID:15574878; IPI with Rhbdf2 PMID:22246777; IPI with Rhbdf2 PMID:22246778
- Adam19: enables, IPI with UniProtKB:Q9UI95 PMID:10527948; IPI with UniProtKB:Q99962 PMID:10531379; IPI with Sh3pxd2a PMID:12615925
- Adam1a: enables, IPI with Adam2 (has input Adam2) PMID:15194697
- Adam1b: enables, IPI with Adam2 (has input Adam2) PMID:15194697
- Adam2: enables, IPI with Adam1a (has input Adam1a) PMID:15194697; IPI with Adam1b (has input Adam1b) PMID:15194697
- Adam22: enables, IPI with UniProtKB:Q8K4Y5 PMID:16990550; IPI with Lgi1 PMID:18974846; IPI with Lgi4 (has input Lgi4) PMID:20220021; IPI with Lgi4 (has input Lgi4) PMID:21068328; 2 more
- Adam23: enables, IPI with UniProtKB:Q8K4Y5 PMID:16990550; IPI with Lgi4 (has input Lgi4) PMID:21068328; IPI with Cntnap2 PMID:25707359
- Adam3: enables, IPI with Pdcl (occurs in testis; has input Pdcl) PMID:22357757; IPI with Tex101 PMID:23633567; IPI with Adam5 PMID:23969891; IPI with Tex101 PMID:23969891; 1 more
- Adam5: enables, IPI with Adam3 PMID:23969891; IPI with Tex101 PMID:23969891
- Adam7: enables, IPI with Itm2b PMID:20945367; IPI with Hspa5 PMID:20945367; IPI with Canx PMID:20945367
- Adam8: enables, IPI with Tnf PMID:12135759; IPI with Mbp PMID:12372841; IPI with Chl1 PMID:14761956
- Adam9: enables, IPI with UniProtKB:Q99962 PMID:10531379; IPI with UniProtKB:Q9Y5X1 PMID:10531379; IPI with Itga6 PMID:10825303
- Adamts1: enables, IPI with Fbln1 (has input Fbln1) PMID:16061471
- Adamts4 (ADAM metallopeptidase with thrombospondin type 1 motif 4): enables, IPI with Coch (has input Coch) PMID:23684986
- Adamtsl2: enables, IPI with Lox PMID:29758265; IPI with UniProtKB:P58215 PMID:29758265
- Adar: enables, IPI with Eif2ak2 PMID:18362360; IPI with Wdhd1 (has input Wdhd1) PMID:21266480; IPI with Dhx9 PMID:28355180
- Adcy10: enables, IPI with Slc9c1 PMID:17517652
- Adcy3: enables, IPI with Stoml3 (has input Stoml3) PMID:12122055
- Adcy5: enables, IPI with Ric8a (has input Ric8a) PMID:17593019; IPI with Pkd2 PMID:21670265
- Adcy8: enables, IPI with Akap5 PMID:20410303
- Adcyap1r1 (adenylate cyclase activating polypeptide 1 receptor 1): enables, IPI with PR:Q6NSW3 (has input PR:Q6NSW3) PMID:22084075
- Adgb: enables, IPI with Septin10 PMID:35700329; IPI with Cfap69 PMID:36995441; IPI with Spef2 PMID:36995441
- Adgrb1: enables, IPI with Phyhip (has input Phyhip) PMID:11245925; IPI with Elmo1 PMID:17960134; IPI with Dock1 PMID:17960134; IPI with UniProtKB:Q92556-1 PMID:17960134; 1 more
- Adgrb2: enables, IPI with UniProtKB:Q06547 PMID:16412436
- Adgrb3 (adhesion G protein-coupled receptor B3): enables, IPI with C1ql1 (has input C1ql1) PMID:21262840; IPI with C1ql4 (has input C1ql4) PMID:21262840; IPI with C1ql2 (has input C1ql2) PMID:21262840; IPI with C1ql3 (has input C1ql3) PMID:21262840; 2 more
- Adgrf1: enables, IPI with Gnas (has input Gnas) PMID:27759003
- Adgrg1: enables, IPI with Adgrl1 PMID:36453010
- Adgrg6: enables, IPI with Prnp PMID:27501152
- Adgrl1: enables, IPI with Adgrg1 PMID:36453010
- Adgrl3: enables, IPI with Flrt2 PMID:25728924; IPI with Flrt3 PMID:26235031; IPI with PR:Q9WTS6 (has input PR:Q9WTS6) PMID:29414938
- Adgrv1: enables, IPI with Ush2a, Whrn PMID:20502675; IPI with Pdzd7 PMID:23055499; IPI with Whrn PMID:23055499; IPI with Gnaq (has input Gnaq) PMID:24191038; 3 more
- Adipoq: enables, IPI with Adipor2 (has input Adipor2) PMID:12802337; IPI with Adipor1 (has input Adipor1) PMID:12802337; IPI with Cdh13 (has input Cdh13) PMID:15210937; IPI with C1qtnf9 (has input C1qtnf9) PMID:18783346; 4 more
- Adipor1 (adiponectin receptor 1): enables, IPI with Adipor2 (has input Adipor2) PMID:12802337; IPI with UniProtKB:Q9UKG1 PMID:16622416; IPI with Appl2 PMID:19661063; IPI with Appl1 PMID:19661063
- Adipor2: enables, IPI with Adipor1 (has input Adipor1) PMID:12802337; IPI with Appl2 PMID:19661063
- Adnp (activity-dependent neuroprotective protein): enables, IPI with Cbx5 (has input Cbx5) PMID:17222401
- Ado: enables, IPI with Rabl2 (occurs in testis; has input Rabl2) PMID:23055941
- Adora1: enables, IPI with Gria1 (has input Gria1) PMID:24259587
- Adra2a: enables, IPI with UniProtKB:Q14232 PMID:9235896
- Adra2b: enables, IPI with UniProtKB:Q14232 PMID:9235896
- Adrb1: enables, IPI with Pde4d PMID:18188154; IPI with Adrb2 PMID:21614075
- Adrb2: enables, IPI with Cav3 PMID:16648270; IPI with Erbb2 PMID:17043217; IPI with Adrb1 PMID:21614075; IPI with UniProtKB:Q14232 PMID:9235896
- Adrm1: enables, IPI with UniProtKB:Q99460-1 PMID:18497817; IPI with UniProtKB:Q99460-1 PMID:18497827
- Adss1: enables, IPI with Adss1 (has input Adss1) PMID:11560929
- Afap1: enables, IPI with Src PMID:25043309
- Afap1l1: enables, IPI with Lyn (has input Lyn) PMID:19064729
- Afap1l2: enables, IPI with Pik3r1 PMID:30667096; IPI with UniProtKB:Q62656 PMID:30667096
- Afdn: enables, IPI with Ssx2ip (has input Ssx2ip) PMID:12446711; IPI with Ssx2ip (has input Ssx2ip) PMID:22027834
- Aff4: enables, IPI with Ell3 PMID:23273992
- Afg3l1: enables, IPI with Spg7 PMID:19656850
- Afg3l2: enables, IPI with Spg7 PMID:19656850; IPI with Phb2, Phb1, Dnajc19 PMID:24856930
- Agap2 (ArfGAP with GTPase domain, ankyrin repeat and PH domain 2): enables, IPI with Stat5a (has input Stat5a) PMID:20075866; IPI with Prlr (has input Prlr) PMID:20075866
- Agbl1: enables, IPI with UniProtKB:Q6PDN3 PMID:21074048
- Agbl4: enables, IPI with UniProtKB:Q6PDN3 PMID:21074048
- Ager: enables, IPI with UniProtKB:P79105 PMID:10399917; IPI with UniProtKB:P05067 PMID:19901339; IPI with S100a7a (has input S100a7a) PMID:21148126; IPI with Prkcz PMID:21829704; 2 more
- Agl (amylo-1,6-glucosidase, 4-alpha-glucanotransferase): enables, IPI with Prkab1 (occurs in skeletal musculature; has input Prkab1) PMID:15886229; IPI with Nhlrc1 (has input Nhlrc1) PMID:17908927
- Ago1: enables, IPI with Trim32 PMID:19269368
- Ago2: enables, IPI with UniProtKB:Q9UPY3 PMID:12526743; IPI with UniProtKB:Q9HCJ0 PMID:19838187; IPI with Trim71 PMID:19898466; IPI with UniProtKB:P04156 PMID:22484317; 6 more
- Agr2: enables, IPI with Tmed2 (has input Tmed2) PMID:31040128
- Agrn: enables, IPI with Lrp4 PMID:21969364
- Agtpbp1: enables, IPI with UniProtKB:Q6PDN3 PMID:21074048
- Agtr1a: enables, IPI with Agtrap (occurs in cell cortex; occurs in plasma membrane) PMID:10358057
- Agtrap: enables, IPI with Agtr1a (occurs in cell cortex; occurs in plasma membrane) PMID:10358057; IPI with Fam114a1 PMID:35671117
- Ahcy: enables, IPI with Traf1 PMID:15102471
- Ahcyl1: enables, IPI with Slc4a4 (occurs in cerebellum; has input Slc4a4) PMID:16769890; IPI with Slc4a4 PMID:19033647; IPI with Cftr PMID:19033647; IPI with Papola (has input Papola) PMID:19224921; 4 more
- Ahi1: enables, IPI with Hap1 PMID:21146532; IPI with Mks1 PMID:21565611; IPI with Tctn2 (has input Tctn2) PMID:22179047; IPI with Tmem231 (has input Tmem231) PMID:22179047; 10 more
- Ahnak: enables, IPI with Dysf (has input Dysf) PMID:20405035
- Ahr: enables, IPI with Nedd8 (has input Nedd8) PMID:12215427; IPI with Bmal1 PMID:20106950; IPI with Arnt (has input Arnt) PMID:24001774; IPI with UniProtKB:O94763 PMID:25453901; 9 more
- Ahsa1: enables, IPI with UniProtKB:O15131, UniProtKB:P07900, UniProtKB:P08238, UniProtKB:Q8TEX9 PMID:22022502
- Aicda: enables, IPI with Top2b PMID:21186367; IPI with Ptbp2 PMID:21186367; IPI with Nucleolin PMID:21518874; IPI with Trim28 PMID:21518874; 2 more
- Aida: enables, IPI with Axin1 PMID:17681137
- Aif1: enables, IPI with Lcp1 (has input Lcp1) PMID:14756805; IPI with UniProtKB:P13796 PMID:14756805; IPI with UniProtKB:P13797 PMID:14756805
- Aifm1: enables, IPI with Bag6 PMID:18056262; IPI with H2ax (occurs in nucleus) PMID:20360685; IPI with Tsc22d4 PMID:23305244
- Aifm2: enables, IPI with Kpna2 PMID:26689472; IPI with Ipo5 PMID:26689472
- Aim2: enables, IPI with Pycard (has input Pycard) PMID:19158679; IPI with Ifi202b PMID:23850291
- Aimp2: enables, IPI with Kars1 PMID:12060739; IPI with Fubp1 (has input Fubp1) PMID:12819782
- Aip: enables, IPI with PR:Q9JI18 (has input PR:Q9JI18) PMID:15082773; IPI with Thrb PMID:16936638; IPI with Gnaq PMID:19390533; IPI with Gna13 PMID:19390533
- Ajuba: enables, IPI with Grb2 (has input Grb2) PMID:10330178; IPI with Pip5k1a (has input Pip5k1a) PMID:15870270; IPI with UniProtKB:Q99684 PMID:17909014; IPI with UniProtKB:P19382 PMID:18331720; 7 more
- Akap1: enables, IPI with Siah2 PMID:18323779; IPI with Ndufs1 PMID:32072193; IPI with UniProtKB:Q16825 PMID:15143158
- Akap11: enables, IPI with Spatc1l (has input Spatc1l) PMID:30026308
- Akap12: enables, IPI with Hspa12b PMID:16825593
- Akap3: enables, IPI with Akap4 (has input Akap4) PMID:12606363; IPI with Cabyr PMID:20731842; IPI with Brap (occurs in cytoplasm) PMID:25820252
- Akap4: enables, IPI with PR:A2ARZ3 (has input PR:A2ARZ3) PMID:12606363; IPI with Akap3 (has input Akap3) PMID:12606363; IPI with Fsip1 (has input Fsip1) PMID:12606363; IPI with Synpo2 PMID:17923693; 4 more
- Akap5: enables, IPI with Kcnk2 PMID:17110924; IPI with Adcy8 PMID:20410303; IPI with UniProtKB:P12367 PMID:22940692; IPI with Ppp3cb PMID:22940692
- Akap6: enables, IPI with Rapgef3 PMID:23540699; IPI with Pdpk1 (occurs in brain; has input Pdpk1) PMID:16337591
- Akap7: enables, IPI with Prkar1a (has input Prkar1a) PMID:12804576
- Akap8: enables, IPI with Fign PMID:16751186; IPI with Fign (occurs in nuclear matrix) PMID:16751186; IPI with Nfkb1 (occurs in cytoplasm) PMID:19531803
- Akap9: enables, IPI with Tsnax (has input Tsnax) PMID:12036294
- Akip1: enables, IPI with Rac1 (has input Rac1) PMID:17227220
- Akirin2: enables, IPI with Smarcd1 PMID:25107474; IPI with UniProtKB:Q9BYH8 PMID:25107474; IPI with Nfkbiz PMID:25107474
- Akna: enables, IPI with Odf2 PMID:30787442; IPI with Dctn1 PMID:30787442; IPI with Mapre1 PMID:30787442; IPI with Camsap3 PMID:30787442
- Akt1: enables, IPI with Trib3 PMID:12791994; IPI with Grb10 PMID:15722337; IPI with Ccdc88a PMID:15753085; IPI with UniProtKB:P32121 PMID:16051150; 22 more
- Akt2: enables, IPI with Trib3 PMID:12791994; IPI with Wdfy2 PMID:16792529; IPI with Btbd10 PMID:18160256; IPI with Clip3 PMID:19139280; 2 more
- Akt3: enables, IPI with Btbd10 PMID:18160256; IPI with Kctd20 PMID:24156551
- Alcam: enables, IPI with Cd6 (has input Cd6) PMID:9209500
- Aldh1l1: enables, IPI with Rabl2 (occurs in testis; has input Rabl2) PMID:23055941
- Aldh2: enables, IPI with Sirt3 PMID:21720390
- Alkbh1: enables, IPI with Dnajb6 (has input Dnajb6) PMID:18163532; IPI with Dnajb6 PMID:18163532
- Alms1: enables, IPI with Actn4 PMID:22693585; IPI with Actn1 PMID:22693585; IPI with Exosc8 PMID:22693585
- Alox5: enables, IPI with Alox5ap (has input Alox5ap) PMID:19075240
- Alox5ap: enables, IPI with Alox5 (has input Alox5) PMID:19075240
- Alpl: enables, IPI with Rabl2 (occurs in testis; has input Rabl2) PMID:23055941
- Als2: enables, IPI with Grip1 (has input Grip1) PMID:17093100
- Als2cl: enables, IPI with UniProtKB:P20339 PMID:15388334
- Alx1: enables, IPI with UniProtKB:Q09472 PMID:12929931; IPI with Alx4 (has input Alx4) PMID:9847249
- Alx4: enables, IPI with Lef1 (has input Lef1) PMID:11696550; IPI with UniProtKB:Q08999 PMID:9786416; IPI with Alx1 (has input Alx1) PMID:9847249
- Ambn: enables, IPI with Amelx PMID:33424645
- Ambra1: enables, IPI with Becn1 (has input Becn1) PMID:17589504
- Amd1: enables, IPI with Shc1 PMID:15102471
- Amelx: enables, IPI with Bag6 (has input Bag6) PMID:11063033; IPI with Krt5 PMID:12657653; IPI with Lamp1 PMID:16674683; IPI with Ambn PMID:33424645
- Amer2: enables, IPI with PR:Q9D828 (has input PR:Q9D828) PMID:11591653
- Amfr: enables, IPI with Vcp PMID:16709668; IPI with Ngly1 (occurs in endoplasmic reticulum) PMID:16709668; IPI with Bok PMID:26949185; IPI with Ctnnb1 PMID:31073040; 2 more
- Amigo1: enables, IPI with Kcnb1 PMID:22056818
- Amot: enables, IPI with Patj (has input Patj) PMID:17397395; IPI with Mpdz (has input Mpdz) PMID:17397395; IPI with Patj (has input Patj) PMID:18824598; IPI with Plekhg5 (has input Plekhg5) PMID:18824598; 6 more
- Amotl1: enables, IPI with Patj (has input Patj) PMID:17397395; IPI with Mpdz (has input Mpdz) PMID:17397395; IPI with Plekhg5 (has input Plekhg5) PMID:18824598; IPI with Lin7a (has input Lin7a) PMID:18824598; 3 more
- Amotl2: enables, IPI with Magi1 (has input Magi1) PMID:16019084; IPI with Patj (occurs in glandular secretory epithelial cell; has input Patj) PMID:17397395; IPI with Mpdz (occurs in glandular secretory epithelial cell; has input Mpdz) PMID:17397395; IPI with Plekhg5 (has input Plekhg5) PMID:18824598; 5 more
- Amph: enables, IPI with Sh3glb1 (has input Sh3glb1) PMID:12456676; IPI with PR:Q8CHC4 (has input PR:Q8CHC4) PMID:18093523; IPI with Dnm1 PMID:19781630; IPI with Dnm1 (occurs in cell body fiber; occurs in neuronal cell body) PMID:23640057; 2 more
- Anapc1: enables, IPI with Ppargc1a (has input Ppargc1a) PMID:14744933
- Anapc10: enables, IPI with Piwil1 PMID:23328397
- Angpt1: enables, IPI with Svep1 (has input Svep1) PMID:28179430; IPI with Svep1 PMID:28179430
- Angpt2 (angiopoietin 2): enables, IPI with Svep1 (has input Svep1) PMID:28179430; IPI with Svep1 PMID:28179430; IPI with Tek (has input Tek) PMID:9204896
- Ank1: enables, IPI with Slc4a1 (has input Slc4a1) PMID:17715300
- Ank2: enables, IPI with Sptbn1 (has input Sptbn1) PMID:15262991; IPI with Scn1b (occurs in cardiac muscle cell; occurs in ventricle cardiac muscle; has input Scn1b) PMID:15272007; IPI with Ppp2r5a (occurs in cardiac muscle cell; occurs in heart ventricle; has input Ppp2r5a) PMID:17416611; IPI with Kcnj11 PMID:19805355; 6 more
- Ank3 (ankyrin 3, epithelial): enables, IPI with Kcnq2 (occurs in brain) PMID:14762142; IPI with Hook1 (occurs in cerebellum; has input Hook1) PMID:15823567; IPI with Camk2d (occurs in heart; has input Camk2d) PMID:20877009; IPI with Sptbn4 (occurs in heart; has input Sptbn4) PMID:20877009; 2 more
- Ankra2: enables, IPI with UniProtKB:Q9UQL6 PMID:16236793
- Ankrd1: enables, IPI with PR:A2ASS6 (has input PR:A2ASS6) PMID:14741210; IPI with Nucleolin (occurs in nucleus) PMID:24515436; IPI with UniProtKB:P19338 PMID:24515436
- Ankrd16: enables, IPI with Aars1 PMID:29769718
- Ankrd2: enables, IPI with Id3 PMID:23824195
- Ankrd24: enables, IPI with Glcci1 (has input Glcci1) PMID:11591653; IPI with Triobp PMID:35175278
- Ankrd26: enables, IPI with Eef1a1 (has input Eef1a1) PMID:21689717
- Ankrd27: enables, IPI with Rab38 (occurs in cytoplasm) PMID:18477474; IPI with Rab32 PMID:19403694; IPI with Vamp7 PMID:21187829
- Ankrd31: enables, IPI with Rec114 PMID:31000436; IPI with Rec114 PMID:31003867
- Ankrd37 (ankyrin repeat domain 37): enables, IPI with Fem1b (has input Fem1b) PMID:21723927
- Ankrd42: enables, IPI with Nfkb1 PMID:20547855
- Ankrd54: enables, IPI with Vav1 (has input Vav1) PMID:19064729; IPI with Hcls1 (has input Hcls1) PMID:19064729; IPI with Lasp1 (has input Lasp1) PMID:19064729; IPI with Dbnl (has input Dbnl) PMID:19064729; 2 more
- Ankrd6 (ankyrin repeat domain 6): enables, IPI with UniProtKB:P42568 PMID:19591803; IPI with Dvl2 PMID:17032765
- Anks1b: enables, IPI with Cask (occurs in hippocampal neuron; has input Cask) PMID:26085624; IPI with Grin2b (occurs in hippocampal neuron; has input Grin2b) PMID:26085624; IPI with Kif17 (occurs in hippocampal neuron; has input Kif17) PMID:26085624
- Anks3: enables, IPI with UniProtKB:P0C0T2 PMID:25671767; IPI with Hif1an PMID:25671767; IPI with Nek8 PMID:25671767; IPI with Bicc1 PMID:25671767; 7 more
- Anks4b (ankyrin repeat and sterile alpha motif domain containing 4B): enables, IPI with Ush1c (has input Ush1c) PMID:15461667; IPI with Hspa5 (has input Hspa5) PMID:22589549
- Anks6: enables, IPI with Anks3 PMID:26327442; IPI with PR:O89019 (has input PR:O89019) PMID:29395339; IPI with Nek8 (has input Nek8) PMID:29395339; IPI with Bicc1 (has input Bicc1) PMID:29395339; 1 more
- Ankzf1: enables, IPI with Vcp PMID:21070972
- Anln: enables, IPI with Diaph3 PMID:20660154
- Ano1: enables, IPI with Ano2 (has input Ano2) PMID:23576756
- Ano2: enables, IPI with Dlg4 PMID:19474308; IPI with Ano1 (has input Ano1) PMID:23576756
- Anp32a: enables, IPI with UniProtKB:P54253 PMID:17557114; IPI with E4f1 PMID:17557114
- Anxa1: enables, IPI with Dysf (has input Dysf) PMID:14506282; IPI with Dysf (has input Dysf) PMID:20405035; IPI with UniProtKB:A0A0F6B5H5 PMID:34237247
- Anxa2 (annexin A2): enables, IPI with Dysf (has input Dysf) PMID:14506282; IPI with Dysf (has input Dysf) PMID:20405035; IPI with S100a10 PMID:23415230; IPI with Snap23 PMID:24357721; 2 more
- Anxa5: enables, IPI with UniProtKB:Q6TEM9 PMID:14651927; IPI with Kcnma1 (occurs in cytoskeleton; occurs in membrane) PMID:19423573
- Anxa7: enables, IPI with Sri (has input Sri) PMID:14644162; IPI with UniProtKB:P05044 PMID:17029407
- Ap1b1: enables, IPI with UniProtKB:Q9EQW7 PMID:11106728; IPI with Ap1g1 PMID:9733768
- Ap1g1: enables, IPI with UniProtKB:Q8NFT8 PMID:11950833; IPI with Necap1 PMID:14555962; IPI with UniProtKB:Q14677 PMID:14675752; IPI with Ap1m1 (occurs in trans-Golgi network; occurs in endosome) PMID:23415225; 4 more
- Ap1g2: enables, IPI with Ap1s1 PMID:9733768; IPI with UniProtKB:Q10567 PMID:9733768
- Ap1m1: enables, IPI with Prepl PMID:23321636; IPI with Ap1g1 (occurs in trans-Golgi network; occurs in endosome) PMID:23415225; IPI with UniProtKB:Q10567 PMID:23415225; IPI with Ap1g1 (occurs in trans-Golgi network; occurs in endosome) PMID:24843023; 2 more
- Ap1s1: enables, IPI with Ap1g2 PMID:9733768
- Ap1s2: enables, IPI with Sort1 (has input Sort1) PMID:24928897
- Ap2a1: enables, IPI with Necap1 PMID:14555962; IPI with Grin2b PMID:16710293; IPI with Sgip1 PMID:17626015; IPI with Adam10, Ap2a2, Ap2m1, Ap2b1 PMID:23676497
- Ap2a2: enables, IPI with UniProtKB:Q27974 PMID:11470803; IPI with Dennd1a (has input Dennd1a) PMID:17182770; IPI with Adam10, Ap2a1, Ap2m1, Ap2b1 PMID:23676497
- Ap2b1: enables, IPI with UniProtKB:P48023 PMID:17761170; IPI with Adam10, Ap2a1, Ap2a2, Ap2m1 PMID:23676497; IPI with Tgfbr1 PMID:26680585; IPI with Pip5k1c PMID:17290217
- Ap2m1: enables, IPI with UniProtKB:P32004 PMID:18321067; IPI with Adam10, Ap2a1, Ap2a2, Ap2b1 PMID:23676497
- Ap2s1: enables, IPI with UniProtKB:P18484, UniProtKB:P63010, UniProtKB:P84092 PMID:12086608
- Ap3d1: enables, IPI with UniProtKB:Q9BRI3 PMID:25808614
- Ap4b1: enables, IPI with UniProtKB:P23819 PMID:18341993
- Ap4e1: enables, IPI with UniProtKB:P23819 PMID:18341993
- Ap4m1: enables, IPI with Gria1 PMID:18341993; IPI with UniProtKB:P23819 PMID:18341993; IPI with Cacng3 PMID:18341993
- Ap5m1: enables, IPI with UniProtKB:Q2VPB7 PMID:40175557
- Ap5z1: enables, IPI with UniProtKB:Q96JI7 PMID:37871017; IPI with UniProtKB:Q96JI7 PMID:40175557; IPI with UniProtKB:Q9NUS5 PMID:40175557
- Apba1: enables, IPI with Lin7c (has input Lin7c) PMID:16186258; IPI with Cask (has input Cask) PMID:18054859
- Apba2: enables, IPI with Necab3 (has input Necab3) PMID:10833507; IPI with UniProtKB:P49768 PMID:11083918; IPI with App PMID:11517249; IPI with App PMID:20925061
- Apbb1: enables, IPI with App PMID:11517249; IPI with App (has input App) PMID:16301330; IPI with App PMID:17121854; IPI with Tshz1 PMID:19343227; 8 more
- Apbb1ip: enables, IPI with Rap1a (has input Rap1a) PMID:17403904; IPI with Skap1 (has input Skap1) PMID:17403904; IPI with Tln1 PMID:25465129; IPI with Tln1 PMID:27150043
- Apbb2: enables, IPI with Mapk8 (has input Mapk8) PMID:15629131; IPI with App PMID:18650440
- Apc: enables, IPI with Ctnnb1 (has input Ctnnb1) PMID:15327768; IPI with UniProtKB:Q14160 PMID:16611247; IPI with Scrib PMID:16611247; IPI with Diaph3 PMID:18458159; 1 more
- Aph1a: enables, IPI with Psen1 (has input Psen1) PMID:15474363; IPI with Ncstn (has input Ncstn) PMID:15474363; IPI with Psen2 (has input Psen2) PMID:15474363; IPI with Psenen (has input Psenen) PMID:15474363; 1 more
- Aplp1: enables, IPI with Dab1 PMID:10460257; IPI with Dab1 PMID:12826668; IPI with App PMID:16193067; IPI with Cpeb1 (has input Cpeb1) PMID:16314516; 3 more
- Aplp2: enables, IPI with App PMID:16193067; IPI with Cpeb1 (has input Cpeb1) PMID:16314516; IPI with App PMID:17934213; IPI with Apbb1 (has input Apbb1) PMID:8894693
- Apoa1 (apolipoprotein A-I): enables, IPI with Abca1 (has input Abca1) PMID:16204232; IPI with Kcnma1 (occurs in cytoskeleton; occurs in membrane) PMID:19423573; IPI with Rabl2 (occurs in testis; has input Rabl2) PMID:23055941
- Apobec1: enables, IPI with Rbm47 (has input Rbm47) PMID:24916387
- Apobec3: enables, IPI with Dnd1 PMID:18509452
- Apoe: enables, IPI with Rabl2 (occurs in testis; has input Rabl2) PMID:23055941; IPI with Clcf1 PMID:29507344
- Apol6: enables, IPI with Plin1 PMID:38167864
- Apom: enables, IPI with Lrp2 PMID:16099815
- App: enables, IPI with Dab1 PMID:10460257; IPI with Dab1 PMID:11517249; IPI with Apba2 PMID:11517249; IPI with Apbb1 PMID:11517249; 38 more
- Appbp2: enables, IPI with Sly PMID:19176879
- Appl1: enables, IPI with Adipor1 PMID:19661063; IPI with Ntrk2 PMID:21849472; IPI with Pik3r1, Appl2 PMID:25328665
- Appl2: enables, IPI with Adipor2, Adipor1 PMID:19661063; IPI with UniProtKB:Q9UKG1 PMID:19661063; IPI with Tbc1d1 PMID:24879834; IPI with UniProtKB:Q86TI0 PMID:24879834; 3 more
- Aqp4: enables, IPI with Trpv4 PMID:21262839
- Aqp5: enables, IPI with Pip (has input Pip) PMID:18696337; IPI with Mup4 (has input Mup4) PMID:18696337
- Ar (androgen receptor): enables, IPI with UniProtKB:P14859 PMID:11997177; IPI with Pou3f3 PMID:11997177; IPI with Mdm2 (has input Mdm2) PMID:12145204; IPI with Cmtm2a (has input Cmtm2a) PMID:14576337; 9 more
